# protein C-terminal carboxyl O-methyltransferase activity

Organism: Rattus norvegicus
Source: Gene Ontology annotations
Aspect: molecular function
Evidence codes: ISO sequence orthology

Catalysis of the transfer of a methyl group to the oxygen atom of a carboxyl group at the C-terminal of a protein.

Genes annotated directly (1):
- Lcmt1 (leucine carboxyl methyltransferase 1): enables, ISO

Further genes annotated to more specific terms (1):
Icmt

Identifier: GO:0003880
Synonyms: C-terminal protein carboxyl methyltransferase activity
Parent terms: is a protein carboxyl O-methyltransferase activity
Child terms with annotated genes: protein C-terminal S-isoprenylcysteine carboxyl O-methyltransferase activity (1); protein C-terminal leucine carboxyl O-methyltransferase activity (1)
